Organism: Homo sapiens
Source: ChEA3 tissue library, other lower GI
Content: genes co-expressed with the factor in samples of this tissue

Co-expressed genes (300):
KLK15, GAL3ST2, RP11-144G6.13, TSPAN7, ACTBL2, PITX1, S100A5, RP11-350J20.9, IRX2, TMSB4XP1, RP11-76H14.5, ST6GALNAC4P1, PCDHGB4, CTC-559E9.9, RASD2, PFN1P11, RPL7P22, RP11-252A24.8, MTSS2, RP13-766D20.1, RP13-88F20.1, NUTM2F, NTF4, PRNP, KCNMA1,
PGAM1P2, NECTIN1, AC090094.1, RP11-350D17.3, RP11-28B23.1, EPB41L1, C1orf198, HMGA1P6, SLC25A51P2, RP11-361F15.5, CCND1, TMEM238, SPRED2, NTN3, GDF1, TM9SF4, SRP68P3, ZNRF2P1, FBXL7, TCAF1P1, PIK3R2, RP3-343K2.4, MFAP4, SKI, RP11-261B23.1,
CAP1P2, RP11-564P9.1, HS6ST1P1, HTR6, GLI2, TKTL2, CDC27P2, ACTN1, PKMP2, RP11-637O19.3, GLT6D1, SUB1P4, SLC7A11, DPY19L2P5, RP5-874C20.7, HOXD13, CHCHD3P1, COX20P2, RFX8, AC004057.1, RAP1BP1, SCRN1, AC026954.6, SSXP10, ZDHHC20P3,
UBQLN2, OR11H6, WASF4P, GORASP2, ADGRB2, SSTR5, FOXF2, C1QL1, LCN9, PDGFD, RP11-834C11.12, NOL8P1, SSTR1, MTCO1P4, RP11-451J24.1, RP11-707E21.1, SH3GL2, AC005008.3, IGLON5, RP11-460N20.3, RHBDF1P1, NFIX, ARHGAP23, VCL, HS3ST3A1,
RP11-417B4.3, ARHGAP23P1, LAMP1, FAM168B, RP11-195F19.29, PTGFRN, TTYH3, PABPC1, CACNG7, NXPH4, TRIM60P19, SHROOM2, RAVER1, RAB7A, HMGA1, AP000593.5, RP11-481K9.4, SYNC, DYNLL1P3, THBS2, AC144838.3, DAG1, RTL9, PRR13P4, CRTC3,
MEX3D, BCL9L, MKX, ITLN1, CCNT2P1, PLPPR3, SAP130, OR1F1, MSNP1, SCGB1D5P, ADRA1B, GPR119, BRPF3, LAPTM4BP1, TIMP2, SCD, SYT14P1, NDST1, SORCS2, RP11-555H23.1, RP11-243J16.8, ALKAL1, GBX2, LARP7P4, RP11-435I10.5,
RIPPLY1, TRIB3, FOXO6, FEV, HCN2, NRARP, ANKRD63, PCDHGB5, PRKXP1, RP11-815J4.5, RPL39P38, DHCR7, FYCO1, NDUFA3P3, DVL3, SST, PPM1AP1, UBE2R2, SF3A1, RP11-290I21.2, SH3BP4, DPH3P2, ADM2, AJUBA, TBX15,
INSM1, FCF1P4, MEIS3P2, DHRS7C, MMP14, BMP2, GNAI2P1, RP11-287D1.3, RAB1C, EDA2R, SLC1A5, PNMA1, TEX2, KDELR3, YWHAQP6, GNA12, VAX2, AP000362.1, FBXL14, GAL3ST3, TXNRD1, EEF1A1P37, GPR142, SDC3, RP5-1022E24.6,
GLIS2, CTB-60B18.23, FAIM2, COL5A1, JADE2, RXFP4, SERTAD2, SLCO1B3, DUSP7, ANGPTL6, GRIK4, OTULINL, GYG2, SH3PXD2A, MYL9, KHSRP, TMEM185B, NCS1, SNRPGP8, TNRC18, MAP1LC3B, HOXB9, PRKCA, IRX2-DT, TPP1,
RP11-573M3.4, ELSPBP1, ZDHHC20P1, APP, RP11-959F10.6, STYXL2, AFAP1, EHD3, RP11-1348G14.6, REEP2, OR4D9, GPR148, ANTXR1, RP11-100G15.7, VDAC1P10, CTC-756D1.1, TPM4, TUBB8P6, OR7E129P, GARS1, ATP6V1B1, INSYN2B, RAI1, RP11-666A20.3, SYS1-DBNDD2,
GLI3, RP11-554D15.2, RP11-328P23.2, FKBP9, CFL1P4, NDUFAF4P2, RP11-74D3.2, XPOT, PATL1, RP11-730A19.9, FTH1P5, OCRL, CYFIP2, PCDHGB7, RP11-360D2.1, SPOCD1, OLFML2A, RP11-175P19.2, ACVR1, MEGF8, ABCB10P4, MTND4P34, CD274, PIGS, CGB7,
ST13P18, SLC16A2, ULBP3, RNASEH1P2, EXT1, HHIPL2, RP11-667M19.1, SRD5A3P1, GOLGA7, ALDOAP2, WSCD2, HSPD1P2, SPANXB1, ARCN1, RP11-111F5.2, EMILIN1, MTCO2P8, AMD1P2, ALDH1L2, PVR, PRDM12, TRAM2, ULBP2, RP11-809H16.3, AC008522.1

Transcription factor: ALX1 (ALX homeobox 1)
